# negative regulation of phosphate metabolic process

Organism: Canis lupus familiaris
Source: Gene Ontology annotations
Aspect: biological process
Evidence codes: IEA electronic annotation

Any process that stops, prevents, or reduces the frequency, rate or extent of the chemical reactions and pathways involving phosphates.

Genes annotated directly (1):
- EPM2A (EPM2A glucan phosphatase, laforin): involved in, IEA

Further genes annotated to more specific terms (4):
- AIDA (axin interactor, dorsalization associated)
- ERRFI1 (ERBB receptor feedback inhibitor 1)
- INPP5K (inositol polyphosphate-5-phosphatase K)
- PRKDC (protein kinase, DNA-activated, catalytic subunit)

Identifier: GO:0045936
Synonyms: down regulation of phosphate metabolic process; down-regulation of phosphate metabolic process; downregulation of phosphate metabolic process; negative regulation of phosphate metabolism
Parent terms: is a negative regulation of metabolic process
Regulates: negatively regulates phosphate-containing compound metabolic process
Child terms with annotated genes: negative regulation of dephosphorylation (1); negative regulation of phosphorylation (3)
